Organism: Mus musculus
Source: Gene Ontology annotations
Aspect: biological process
Evidence codes: IBA biological aspect of ancestor; IDA direct assay; IEA electronic annotation; IMP mutant phenotype; ISO sequence orthology; ISS sequence or structural similarity

Genes annotated directly (7):
- Eif2ak3 (eukaryotic translation initiation factor 2 alpha kinase 3): acts upstream of or within, IDA PMID:18852460
- Srebf2 (sterol regulatory element binding factor 2): involved in, IEA; ISO
- Srebf1 (sterol regulatory element binding transcription factor 1): involved in, IEA; ISO
- Eif2a (eukaryotic translation initiation factor 2A): acts upstream of or within, IDA PMID:18852460
- Armc5 (armadillo repeat containing 5): acts upstream of or within, IMP PMID:39491648
- Scap (SREBF chaperone): involved in, IEA; ISS; IBA; ISO
- Insig2 (insulin induced gene 2): involved in, ISS; IBA; IEA; ISO

Genes annotated directly: involved in, IBA; IEA; ISO (4):
Arhgef10l, Erlin1, Erlin2, Insig1

GO term: SREBP signaling pathway
The series of molecular signals from the endoplasmic reticulum to the nucleus generated as a consequence of decreased levels of one or more sterols (and in some yeast, changes in oxygen levels) and which proceeds through activation of a sterol response element binding transcription factor (SREBP) to result in up-regulation of target gene transcription.
Identifier: GO:0032933
Synonyms: endoplasmic reticulum to nucleus sterol response pathway; endoplasmic reticulum-nuclear sterol response pathway; ER to nucleus sterol response pathway; ER-nuclear sterol response pathway; positive regulation of sterol regulatory element binding protein target gene transcription; positive regulation of sterol regulatory element binding protein target gene transcription involved in sterol depletion response
Parent terms: is a ER-nucleus signaling pathway; is a cellular response to sterol depletion
